# positive regulation of smooth muscle cell migration

Organism: Canis lupus familiaris
Source: Gene Ontology annotations
Aspect: biological process
Evidence codes: IBA biological aspect of ancestor; IEA electronic annotation; ISS sequence or structural similarity

Any process that activates, maintains or increases the frequency, rate or extent of smooth muscle cell migration.

Genes annotated directly (3):
- PDGFB (platelet derived growth factor subunit B): involved in, IEA; ISS
- PDGFRB (platelet derived growth factor receptor beta): involved in, IBA; IEA; ISS
- VTN (vitronectin): involved in, IEA

Further genes annotated to more specific terms (6):
ADAMTS1, DOCK4, DOCK5, AIF1, NR4A3, DOCK7

Identifier: GO:0014911
Parent terms: is a regulation of smooth muscle cell migration; is a positive regulation of cell migration
Regulates: positively regulates smooth muscle cell migration
Child terms with annotated genes: positive regulation of smooth muscle cell chemotaxis (1); positive regulation of vascular associated smooth muscle cell migration (5)
